Organism: Rattus norvegicus
Source: Gene Ontology annotations
Aspect: biological process
Evidence codes: IBA biological aspect of ancestor

Genes annotated directly (2):
- Exosc10 (exosome component 10): involved in, IBA
- Zcchc7 (zinc finger CCHC-type containing 7): involved in, IBA

GO term: nuclear polyadenylation-dependent CUT catabolic process
The chemical reactions and pathways occurring in the nucleus and resulting in the breakdown of a cryptic unstable transcript (CUT), initiated by the enzymatic addition of a sequence of adenylyl residues (polyadenylation) at the 3' end the target CUT.
Identifier: GO:0071039
Parent terms: is a nuclear RNA surveillance; is a CUT catabolic process
